# establishment of localization

Organism: Mus musculus
Source: miEAA, miRPathDB GO Biological process mature

microRNAs (14):
- mmu-miR-148a-3p
- mmu-miR-532-5p
- mmu-miR-1a-3p
- mmu-miR-1960
- mmu-miR-615-5p
- mmu-miR-582-5p
- mmu-miR-152-3p
- mmu-miR-511-5p
- mmu-miR-378b
- mmu-miR-501-5p
- mmu-miR-3080-3p
- mmu-miR-133b-3p
- mmu-miR-148b-3p
- mmu-miR-206-3p
